Organism: Homo sapiens
Source: ChEA3 tissue library, upper GI
Content: genes co-expressed with the factor in samples of this tissue

Co-expressed genes (300):
ALX3, H3-7, ACKR5, C20orf204, IGHG4, TBC1D14, CTC-281F24.5, CSPG4P10, CAMTA2, ADGRE1, ALDH3B2, SLCO4A1, H3C15, H3C14, H2BC17, RP11-475I24.9, HAPSTR1, CUL9, NEURL4, AGO2, MUC22, OGFRL1, STEAP3, OPLAH, MALL,
FMO2, BEND3P3, CICP14, TBC1D3B, PPP1R9B, H2BC13, H2BC10, LGALS9B, E2F4, MT1X, ADAD2, CDK3, LMOD1, ACTG1P10, WASHC2FP, RP11-123K3.4, NDRG2, HMCN2, BAHD1, SLX1B, CSPG4P11, SYNM, SPDYE2B, RP11-274B21.2, GPR78,
NOP53, KRT8P46, RP11-295P9.13, GABRP, ZFAT, KCTD11, FDPSP7, BRI3BP, GAPDHS, C3orf80, FAM25G, SPINK7, ZBTB45P1, CEMIP, CSPG4P5, RP11-27I1.4, AC068279.3, AC093724.2, ARHGEF25, CYP4F29P, CALML3, CBR3, MAL2, TRIM17, KRT18P7,
LDHAL6B, ZSWIM8, RP11-50E11.2, RP11-553K23.2, LY6D, RP11-384K6.6, RP11-23J9.7, ZBTB45P2, ZBTB32, CTD-2575K13.6, CDRT15, MAPKBP1, HCG22, YTHDF3, LRRC37A15P, POLDIP2, NT5C1B, IFNWP19, FAM91A1, CLCA3P, TUBA3D, MYL9, KRT18P60, FAM25BP, RIOX1,
SIGLEC6, PRR13P1, PDXDC1, AL365273.1, ZNF337, CTC-250P20.2, LGALS9C, FAM91A3P, RP11-100G15.12, RP11-495P10.10, CPSF1P1, SPDYE18, GRPR, CDRT15P1, UHRF2P1, OR2C3, SNX18P26, NUP210P3, BMS1P3, IGHE, PRSS51, CPEB2, RP11-346M5.1, XXBAC-BPG181B23.6, NLRP3P1,
KRT18P34, KRT37, RP11-55J15.2, CYP4F25P, AC243587.1, HMGN2P5, IL9RP3, HNRNPA1P7, ACTG1P3, MAFIP, AC010547.9, TSSK1B, RBBP4P2, TRGV5, PCBP2P1, RP11-236F9.2, DUXAP8, RP11-73B2.6, AC096579.13, RPL23AP1, CPO, C1QTNF3-AMACR, AGAP13P, AC027682.1, SPTLC1P1,
RNF2P1, CTD-2547E10.6, UBE2L4, TP53TG3D, RP11-274B21.13, OR5E1P, CYP27B1, HPD, UBE2L2, BCR, MED28P7, ADAM21, RP3-465N24.5, GPR79P, RP11-690I21.3, IGKJ4, RP11-403P17.5, EIF4BP2, DDIT4L, RP11-403F21.4, TSSK2, RP11-885B4.2, TTN, RP11-119D9.4, RP11-508N22.9,
IGKJ2, IGKJ1, RP11-69H7.2, NDUFV2P1, RNASE7, RP11-611O2.3, LDC1P, HSD3BP5, RP11-392E22.5, CTB-75G16.1, KRT8P47, RP11-723O4.3, CLDN34, BMS1P7, XXBAC-BPG32J3.20, PDZK1P1, NBPF7P, RP11-141C7.5, AL450992.6, CH17-478G19.2, TPBGL, CATSPERZ, AC010642.2, AC092835.2, RP11-343C2.9,
ANKRD20A17P, SAA2-SAA4, CTD-2331H12.5, RP11-369J21.13, TRGV2, RP5-1173I20.1, AC003958.1, KRT41P, RP11-84A14.6, RP11-262H14.11, TUBA3E, IFITM4P, CSPG4P13, MRPS6P2, MYH6, OR1H1P, PDPK1, SIGLEC22P, GRIFIN, OR8T1P, GAN, KRTAP5-2, ACOT6, OR5BK1P, AQP2,
VWFP1, SAA4, AP002884.2, GCSHP3, PPP1R2P1, RP11-403I13.9, RP11-58C22.1, ST3GAL1P1, AC007272.3, RP11-192N10.2, RP11-23J9.6, TRBV27, RP11-404P21.9, CTD-2285G11.1, HHATL, RP3-511B24.5, CICP16, AC004381.8, WHR1B, PGBD4P3, RAB40AL, HCG4P7, FAM25C, AP005242.1, RP11-551L14.8,
CYP4A26P, CD101, RP11-15B24.3, RP11-303G3.6, AC131097.4, C5orf67, RP11-231I13.2, DPPA2P4, AC018804.6, VENTXP6, RP11-1280N14.3, DEFB109B, RNF126P1, OR7E28P, IGHGP, SYT14P1, RP11-702H23.2, NBPF5P, MT1DP, AC007389.1, RP11-1221G12.2, OR5BA1P, RP11-1036E20.7, PARP4P3, IMPA1P1,
AC114737.3, ANTXRL, PKD1L3, RBMY2CP, RBMY2DP, ANTXRLP1, RP11-645C24.4, RP13-210D15.9, TMSB4XP6, SFTA3, MYBPC1, OR6E1P, ENPP7P4, KCNK4, OR52V1P, REG3G, RP11-96A1.4, AC055876.1, RP11-402G3.5, IGKV3OR2-268, BP-2171C21.2, TRGV1, RBMY2BP, RNY4P13, AC073464.7

Transcription factor: ZNF710 (zinc finger protein 710)
